Organism: Danio rerio
Source: FishEnrichr library GO Biological Process GeneRIF
Set type: genes linked to the term through PubMed papers that mention both

Genes (9):
- buc (bucky ball)
- dysf (dysferlin, limb girdle muscular dystrophy 2B (autosomal recessive))
- egfl7 (EGF like domain multiple 7)
- gadd45aa (growth arrest and DNA damage inducible alpha a)
- gata5 (GATA binding protein 5)
- gbf1 (golgi brefeldin A resistant guanine nucleotide exchange factor 1)
- myh11a (myosin, heavy chain 11a, smooth muscle)
- prmt2 (protein arginine methyltransferase 2)
- prmt6 (protein arginine methyltransferase 6)

Gene set: arginine biosynthetic process (GO:0006526)
